Organism: Sus scrofa
Source: Gene Ontology annotations
Aspect: molecular function
Evidence codes: IBA biological aspect of ancestor; IEA electronic annotation

Genes annotated directly (1):
- PDGFRA: enables, IEA; IBA

GO term: platelet-derived growth factor alpha-receptor activity
Combining with platelet-derived growth factor isoform PDGF-AA, PDGF-BB or PDGF-AB to initiate a change in cell activity.
Identifier: GO:0005018
Synonyms: alphaPDGF receptor activity; PDGF alpha-receptor activity
Parent terms: is a platelet-derived growth factor receptor activity
